Organism: Homo sapiens
Source: Gene Ontology annotations
Aspect: cellular component
Evidence codes: IBA biological aspect of ancestor

Genes annotated directly (1):
- INCENP (inner centromere protein): is active in, IBA

GO term: meiotic spindle midzone
The area in the center of the meiotic spindle where the spindle microtubules from opposite poles overlap.
Identifier: GO:1990385
Parent terms: is a spindle midzone; part of meiotic spindle
